GO term: recycling endosome
Species: Macaca mulatta
Database: Gene Ontology annotations
Description: An organelle consisting of a network of tubules that functions in targeting molecules, such as receptors transporters and lipids, to the plasma membrane.
Identifier: GO:0055037
Synonyms: endosomal recycling compartment
Parent terms: is a endosome
Child terms with annotated genes: recycling endosome membrane (98); peri-centrosomal recycling endosome (1); postsynaptic recycling endosome (8); EARP complex (5)
Aspect: cellular component
Evidence codes: IBA biological aspect of ancestor; IEA electronic annotation; ISS sequence or structural similarity

Genes annotated directly (5):
- APP (amyloid beta precursor protein): located in, ISS
- GPER1 (G protein-coupled estrogen receptor 1): located in, IEA; ISS
- MLC1 (modulator of VRAC current 1): located in, ISS
- MYO5A (myosin VA): colocalizes with, IEA
- SLC1A1 (solute carrier family 1 member 1): is active in, IEA | located in, IEA

Genes annotated directly: located in, IEA (83):
MCOLN2, DNM2, TMEM230, TNF, LZTR1, RAB8A, LMTK2, BACE1, VPS51, RAP2A, LOC695887, TMUB1, VAMP8, RNF11, VPS16, TFRC, RAB11FIP1, VIPAS39, INPP5F, LAMP5, NISCH, DNM3, RAB11FIP3, SYT11, RAB8B,
SNX32, SNF8, COMMD1, STX8, VPS50, SH3TC2, AP1G1, ACKR1, SGK3, ARFGEF2, RAB11A, HFE, RAB13, SLC31A1, PLEKHA8, STX7, RAB17, AQP2, OPTN, ATP9A, CLN3, CFTR, PLEKHA3, TBC1D17, LDLRAP1,
VPS33B, SLC30A10, A0A5F7ZUN3, AMOTL2, FER1L6, RABGEF1, KCNK1, TUBA4A, SLC9B2, SLC31A2, CLCN4, SORL1, SLC11A2, VPS52, RAP2B, RAP2C, ST8SIA2, GRIA1, ABCG1, ARHGAP44, UNC13D, TPP1, RABEP1, DYNC1I1, VAMP3,
ITGB1, MCTP1, ACKR2, VPS53, AVL9, ITSN1, TUBGCP4, PLA2G3

Genes annotated directly: is active in, IBA (16):
- DENND6B (DENN domain containing 6B)
- GPR161 (G protein-coupled receptor 161)
- RAB4B (RAB4B, member RAS oncogene family)
- DENND2B (DENN domain containing 2B)
- FCHSD1 (FCH and double SH3 domains 1)
- FCHSD2 (FCH and double SH3 domains 2)
- TBC1D12 (TBC1 domain family member 12)
- RASSF9 (Ras association domain family member 9)
- WIPF3 (WAS/WASL interacting protein family member 3)
- RAB11FIP5 (RAB11 family interacting protein 5)
- RAB25 (RAB25, member RAS oncogene family)
- WASHC1 (WASH complex subunit 1)
- RAB4A (RAB4A, member RAS oncogene family)
- SLC9A7 (solute carrier family 9 member A7)
- MELTF (melanotransferrin)
- LTF (lactotransferrin)

Genes annotated directly: is active in, IBA | located in, IEA (12):
- SLC9A9 (solute carrier family 9 member A9)
- TBC1D14 (TBC1 domain family member 14)
- RAB10 (RAB10, member RAS oncogene family)
- RAB14 (RAB14, member RAS oncogene family)
- TF (transferrin)
- ENTR1 (endosome associated trafficking regulator 1)
- DENND6A (DENN domain containing 6A)
- REP15 (RAB15 effector protein)
- CD22 (CD22 molecule)
- PHETA2 (PH domain containing endocytic trafficking adaptor 2)
- SLC9A6 (solute carrier family 9 member A6)
- ATP11B (ATPase phospholipid transporting 11B (putative))

Genes annotated directly: located in, IEA | is active in, IBA (4):
ATP11A, ATP11C, RAB11B, RELCH

Further genes annotated to more specific terms (81):
SORCS2, ACAP1, LOC722711, LOC719702, SLC39A4, SNX18, ARF6, ABHD17B, LOC100426197, LOC714964, MAMU-I, SLC26A7, SNX27, FZD7, INPP4A, SYT5, ARFGAP3, LOC106996676, BOK, NEU3, ENTREP1, EIPR1, VTI1B, VPS26B, MAMU-B,
SCAMP2, MICALL1, EHD2, LOC721575, MAMU-A, CLIP3, SLC9A5, RAB11FIP2, SCAMP5, TPCN1, ZDHHC2, NSG1, AKAP5, CMTM6, RAB11FIP4, LOC723473, MAMU-AG, MAMU-B18, LOC720309, AP3M1, LOC106996081, STX12, PDLIM4, EHD1, SLC36A2,
LOC720351, ABCB11, PACSIN2, SCAMP1, A0A5F8A6E2, MAMU-A3, ATG9A, LOC694372, LOC720132, ZFYVE27, RAB12, NDRG1, STX1B, MAMU-F, SLC9A3, SCAMP3, EHD3, NTRK1, H9H2Y6, ADAMTS9, A0A5F8AGU7, MAMU-E, WIPI1, LOC715737, EHD4,
SCAMP4, LOC106995452, BAIAP3, CD274, ATP13A3, STX11
